Set: interaction with symbiont
Species: Homo sapiens
Database: Harmonizome dataset GO Biological Process Annotations 2015
Description: An interaction between two organisms living together in more or less intimate association. The term symbiont is used for the smaller (macro) of the two members of a symbiosis; the various forms of symbiosis include parasitism, commensalism and mutualism. (Gene Ontology, GO_0051702)
Link: http://amigo.geneontology.org/amigo/term/GO:0051702
Set type: biological process

Genes (42):
PC, HPN, LTF, VAPA, PPIB, SNW1, CHD1, TARDBP, GPX2, REST, NCF1, AQP1, SMARCB1, CCL3, YTHDC2, TUSC2, SMARCA4, PTX3, APOE, ELANE, TAF11, LEF1, APCS, ZNF639, CTSG,
PRKN, INPP5K, SP1, GPX1, CCNK, HDAC1, DDB1, MBL2, POU2F3, CAMP, HMGA2, TREM1, EP300, JUN, TFAP4, CCL5, TBC1D20
